PFOCR Pathway Figure Associations 2024
Organism: Homo sapiens
Source: Harmonizome
Sets of genes/proteins extracted from pathway figures in research publications using optical character recognition, updated for 2024

## PMC3156642__F1
Crosstalk between the canonical and non-canonical transforming growth factor-beta1 (TGFB1) and myostatin pathways (Pathway Figure Optical Character Recognition, )
Genes: SMAD2, SMAD3, SMAD4, SMAD7

## PMC2747760__F1
Leptin signaling: A key pathway in immune responses (Pathway Figure Optical Character Recognition, )
Genes: GRB2, IRS1, IRS2, PTEN, STAT1, STAT3

## PMC3160197__F1
Crucial role of EGF signalling augments healthy lifespan in worms (Pathway Figure Optical Character Recognition, )
Genes: EGF, EGFR, MTOR

## PMC3059560__F1
Targeting the embryonic gene Cripto-1 in cancer and beyond (Pathway Figure Optical Character Recognition, )
Genes: C3, GPI, NODAL

## PMC2881756__F7
Model illustrating the role of WDR3 in mediating cross-talk between ribosome biogenesis and p53-mediated cell cycle regulation (Pathway Figure Optical Character Recognition, )
Genes: MDM2, RPL11, WDR3

## PMC3109867__F1
Insulin/iGF-1 signaling pathway is conserved across phylogeny (Pathway Figure Optical Character Recognition, )
Genes: AKT2, IGF1, PDK1, PTEN, SGK1

## PMC3160099__F7
Pathways that control the onset of adulthood and the terminal differentiation of specific cell lineages are conserved from C (Pathway Figure Optical Character Recognition, )
Genes: FGR, LHB, LIN28B, SF1

## PMC2908393__F5
Apolipoprotein E and its receptors in Alzheimer's disease: pathways, pathogenesis and therapy (Pathway Figure Optical Character Recognition, )
Genes: ABCA1, APOE, LDLR, LRP1

## PMC2804177__F9
The signaling pathways regulating osteoblast-like cells proliferation in response to OSS (Pathway Figure Optical Character Recognition, )
Genes: CDK2, CDK4, CDK6

## PMC2984599__F1
TP53 levels determine whether CDKN1A will orchestrate irreversible senescence or quiescence (Pathway Figure Optical Character Recognition, )
Genes: CDKN1A, MTOR, TP53

## PMC2821201__F6
A diagrammatic model to summarize the role and subcellular localization of survivin and its splice variants in the regulation of apoptosis and control of mitosis in cancer cells (Pathway Figure Optical Character Recognition, )
Genes: CDC20, INCENP, XIAP

## PMC3047044__F1
Simplified schematic version of the epidermal growth factor receptor (EGFR) signaling cascade (Pathway Figure Optical Character Recognition, )
Genes: BRAF, EGF, EGFR, GRB2, TGFA

## PMC2886325__F3
PI3K-Akt-mTOR pathway and cross-talk with other signaling cascades: (Ras/Raf/MAPK and BCR-ABL) (Pathway Figure Optical Character Recognition, )
Genes: EGF, IGF1, MTOR, PTEN, TSC1, TSC2

## PMC3133824__F1
Cytonuclear signaling pathways in MSNs (Pathway Figure Optical Character Recognition, )
Genes: ELK1, MSN, SRF

## PMC3193406__F3
NIK stabilization as a mechanism of non-canonical NFKB signaling (Pathway Figure Optical Character Recognition, )
Genes: TRAF2, TRAF3, ZFP91

## PMC2949446__F1
Luteolin and gefitinib regulation of EGF Signaling Pathway and Cell Cycle Pathway genes in PC-3 human prostate cancer cells (Pathway Figure Optical Character Recognition, )
Genes: EGF, ELK1, GRB2, SRF

## PMC2994781__F1
Crystal Structure of the 6-Hydroxymethyl-7,8-Dihydropterin Pyrophosphokinase•Dihydropteroate Synthase Bifunctional Enzyme from Francisella tularensis (Pathway Figure Optical Character Recognition, )
Genes: DHPS, TF, TH

## PMC2775236__F1
The effect of neuronal activity on the function of the miR379-410 cluster member miR-134 (Pathway Figure Optical Character Recognition, )
Genes: BDNF, LIMK1, PUM2

## PMC2899674__F1
Molecular pathway for arterial, venous and lymphatic cell fate determination in vertebrate embryo (Pathway Figure Optical Character Recognition, )
Genes: EPHB4, FOXC1, HEY1, PROX1, SOX18, SOX7

## PMC2937452__F1
Model of pyrimidine synthesis and salvage pathways in Toxoplasma gondii (Pathway Figure Optical Character Recognition, )
Genes: DHODH, OMP, UPRT

## PMC2879143__F3
Activation of apoptotic signaling via caspase 3 and gelsolin (Pathway Figure Optical Character Recognition, )
Genes: ACIN1, APC, FNTA, MAPT, ROCK1, XIAP

## PMC2938197__F1
Predicted hydroxy/hydroperoxy wybutosine biosynthesis pathway and domain architecture of key enzymes involved in its synthesis (Pathway Figure Optical Character Recognition, )
Genes: ADO, TYW1, TYW3

## PMC3179879__F5
Abrin (ABR)-triggered apoptosis (Pathway Figure Optical Character Recognition, )
Genes: ABRA, BAX, ROS1

## PMC2826517__F1
The current understanding of PELP1 signaling pathway (Pathway Figure Optical Character Recognition, )
Genes: AR, EGF, EGFR, PELP1, SRC, STAT3

## PMC3247990__F8
Post-induction repression of IFNB expression by YY1 in TLR3 signaling pathway (Pathway Figure Optical Character Recognition, )
Genes: IRF3, IRF7, RELB, TBK1, TLR3, YY1

## PMC3077649__F7
Model of Egr-1/GGPPS/Erk1/2 pathway regulating insulin resistance in hyperinsulinism (Pathway Figure Optical Character Recognition, )
Genes: EGR1, GRB2, SHE, SOS1

## PMC2714846__F6
Estradiol-17B, prostaglandin E2 (PGE2) and the prostaglandin E2 receptor are involved in PGE2 positive feedback loop in the porcine endometrium (Pathway Figure Optical Character Recognition, )
Genes: CBR1, PTGER2, PTGS2

## PMC2787631__F7
Working model of PKA's role in trastuzumab resistance (Pathway Figure Optical Character Recognition, )
Genes: EGFR, PDK1, PDK2, PTEN

## PMC2897923__F1
Striking the Target in Wnt-y Conditions: Intervening in Wnt Signaling During Cancer Progression (Pathway Figure Optical Character Recognition, )
Genes: APC, CCND1, MT-CO2, GSK3A, MYC, TCF4

## PMC2949647__F1
Structure and signaling machinery of the Met receptor (Pathway Figure Optical Character Recognition, )
Genes: CDC42, CRK, ETS1, GAB1, GRB2, RAC1

